Organism: Homo sapiens
Source: miEAA, GO Annotations indirect mature

microRNAs (139):
hsa-miR-132-3p, hsa-miR-421, hsa-miR-367-5p, hsa-miR-6808-5p, hsa-miR-411-3p, hsa-miR-5186, hsa-miR-630, hsa-miR-548az-3p, hsa-miR-6516-5p, hsa-miR-32-5p, hsa-miR-4441, hsa-miR-650, hsa-miR-516b-5p, hsa-miR-6883-5p, hsa-miR-511-3p, hsa-miR-6793-3p, hsa-miR-1277-5p, hsa-miR-4709-5p, hsa-miR-379-3p, hsa-miR-4537, hsa-miR-6501-5p, hsa-miR-2681-5p, hsa-miR-6511a-5p, hsa-miR-218-5p, hsa-miR-223-5p,
hsa-miR-4257, hsa-miR-190a-3p, hsa-miR-4484, hsa-miR-4325, hsa-miR-6880-5p, hsa-miR-652-5p, hsa-miR-129-5p, hsa-miR-3192-5p, hsa-miR-377-5p, hsa-miR-1266-5p, hsa-miR-6807-5p, hsa-miR-550b-2-5p, hsa-miR-299-5p, hsa-miR-219b-3p, hsa-miR-455-3p, hsa-miR-4659a-3p, hsa-miR-1267, hsa-miR-6499-3p, hsa-miR-6893-5p, hsa-miR-4699-3p, hsa-miR-4782-5p, hsa-miR-676-5p, hsa-miR-7703, hsa-miR-1915-3p, hsa-miR-7106-5p,
hsa-miR-363-3p, hsa-miR-3197, hsa-miR-1299, hsa-miR-92a-3p, hsa-miR-4768-3p, hsa-miR-6765-5p, hsa-miR-6745, hsa-miR-6864-3p, hsa-miR-6878-5p, hsa-miR-5706, hsa-miR-4495, hsa-miR-6785-5p, hsa-miR-6798-3p, hsa-miR-4518, hsa-miR-5582-3p, hsa-miR-4497, hsa-miR-3612, hsa-miR-3689d, hsa-miR-7159-5p, hsa-miR-4691-5p, hsa-miR-4649-3p, hsa-miR-940, hsa-miR-6764-5p, hsa-miR-744-3p, hsa-miR-4659b-3p,
hsa-miR-2467-3p, hsa-miR-490-3p, hsa-miR-3924, hsa-miR-4728-5p, hsa-miR-6749-3p, hsa-miR-1827, hsa-miR-1910-3p, hsa-miR-3943, hsa-miR-1233-3p, hsa-miR-1225-3p, hsa-miR-7855-5p, hsa-miR-4640-3p, hsa-miR-6830-3p, hsa-miR-6754-5p, hsa-miR-1227-3p, hsa-miR-4294, hsa-miR-548ar-3p, hsa-miR-7847-3p, hsa-miR-380-3p, hsa-miR-148b-3p, hsa-miR-892a, hsa-miR-6769a-3p, hsa-miR-4740-3p, hsa-miR-4270, hsa-miR-363-5p,
hsa-miR-4423-5p, hsa-miR-4323, hsa-miR-6732-3p, hsa-miR-367-3p, hsa-miR-4668-5p, hsa-miR-6799-5p, hsa-miR-16-1-3p, hsa-miR-505-3p, hsa-miR-511-5p, hsa-miR-6812-3p, hsa-miR-4710, hsa-miR-6125, hsa-miR-3672, hsa-miR-548a-3p, hsa-miR-548f-3p, hsa-miR-8055, hsa-miR-6746-5p, hsa-miR-6134, hsa-miR-6516-3p, hsa-miR-335-5p, hsa-miR-92b-3p, hsa-miR-323b-3p, hsa-miR-5011-5p, hsa-miR-211-3p, hsa-miR-6086,
hsa-miR-7851-3p, hsa-miR-6875-3p, hsa-miR-320a-3p, hsa-miR-149-3p, hsa-miR-212-3p, hsa-miR-302f, hsa-miR-6851-5p, hsa-miR-5699-5p, hsa-miR-6792-3p, hsa-miR-4722-5p, hsa-miR-25-3p, hsa-miR-6832-3p, hsa-miR-944, hsa-miR-548e-3p

microRNA set: positive regulation of mast cell activation (GO:0033005)
